Organism: Macaca mulatta
Source: Gene Ontology annotations
Aspect: molecular function
Evidence codes: IEA electronic annotation

Genes annotated directly (1):
- GANAB (glucosidase II alpha subunit): enables, IEA

GO term: Glc2Man9GlcNAc2 oligosaccharide glucosidase activity
Catalysis of the reaction: Glc(2)Man(9)GlcNAc(2)-[protein] + H2O = GlcMan(9)GlcNAc(2)-[protein] + beta-D-glucopyranose.
Identifier: GO:0106407
Parent terms: is a alpha-glucosidase activity
